Organism: Homo sapiens
Source: miEAA, NPInter mature

microRNAs (5):
hsa-miR-139-3p hsa-miR-141-3p hsa-miR-186-3p hsa-miR-200a-5p hsa-miR-371a-3p

microRNA set: BAGE2
